# response to molecule of bacterial origin

Organism: Homo sapiens
Source: Harmonizome dataset GO Biological Process Annotations
Set type: biological process
Association: gene-biological process associations from curated gene annotations
Measurement: association by literature curation

Any process that results in a change in state or activity of an organism (in terms of movement, secretion, enzyme production, gene expression, etc.) as a result of a stimulus by molecules of bacterial origin such as peptides derived from bacterial flagellin. (Gene Ontology, GO_0002237)

Genes (242):
IL10 STAT5B EPO TLR6 SERPINA1 IL12RB2 CSF2 SERPINE1 FER PTGS2 PPBP LTA CXCL9 SGMS1 S100A8 EDNRB EDNRA MGST2 RARA SCARB1 S100A9 THBD TBXA2R LCN2 CSF3
UGT1A1 FOS COMT CCR7 TLR1 TNIP3 NR1H4 P2RX7 CTSG CHUK S100A7 ABR HSF1 CYP17A1 CXCL6 REN MAPK14 TNFRSF1B AKIRIN2 IL6 CXCL16 ACOD1 TLR5 AICDA CD36
CNR1 MALT1 PTGER2 IL12B CSF2RB ACP5 CD180 ABL1 CXCL10 NRF1 XBP1 ADAM9 ICAM1 CCL20 CD24 IRF8 CYP1A1 EDN1 CXCL8 TLR4 CD14 JUNB CXCL11 NOCT ABCA1
CTR9 MPO CMPK2 ZC3H12A TNFAIP3 PTGIR TNFRSF11A VCAM1 SELENOS SOD2 TIMP4 DCN CASP9 NOTCH1 CARD9 CAMP TJP1 CXCL1 TRIB1 ADM HNRNPA0 ATP4B CASP8 JUN TSPO
FMO1 IRAK3 PTGER1 SELP PRDX3 NFKBIL1 NOD2 SFTPC DAB2IP GNG12 PF4 ADH5 CNR2 SLC11A1 PYCARD CXCL3 CD40 LY96 MTA1 PELI1 PAF1 SRC IFNG NR1H3 IL18BP
TREM2 TCF3 IL13 TNFSF4 CYP1A2 PLCG2 TH NLRP3 CDC73 MAPKAPK3 RIPK2 CYP27B1 LILRB1 SCGB1A1 BDKRB1 IDO1 AXL PDE4B SRR PDE4D MGST1 MRC1 ASS1 TRAF6 LIAS
PLSCR3 FOXP1 CNP FASLG PTGFR TNIP2 NOS2 F2R WNT5A MEF2C RELA S100A14 KCNJ8 NCF2 CYP11A1 SSC5D CXCL2 PTGER3 APOB FGF10 SPON2 TLR9 SIRT2 ANKRD1 LBP
PF4V1 AQP2 IL1RN CEBPE JUND GCH1 IL10RA CACTIN CCL2 CXCL5 ELANE OPRM1 SHPK CASP1 IL23R RPS6KB1 CCR5 OTUD5 CPS1 IL24 IL12A RPS6KA3 HMGB2 PLSCR4 SPARC
ALPL CXCL13 CX3CR1 TAC1 ARG1 PTGES MAOB TIRAP LITAF LOXL1 MAPK8 JAK2 NLRC3 PALM3 IRF5 DUSP10 SELE BCL10 NR1D1 STAR FZD5 GBP2 NFKB1 MAPKAPK2 BCR
CITED1 CD86 NGF TLR2 GSTP1 TNFRSF1A C5AR1 ADAM17 CEBPB SNCA B2M IRAK1 PTGER4 GJB6 MAPK9 NFKBIB GFI1

Link: http://amigo.geneontology.org/amigo/term/GO:0002237
